Organism: Saccharomyces cerevisiae S288C
Source: Saccharomyces Genome Database phenotype annotations

Genes whose perturbation gives this phenotype (1):
- END3 (End3p): null, classical genetics, CdSe nanoparticles PMID:25014418

Phenotype: resistance to chemicals: increased (cadmium selenide)
Parent terms: is a resistance to chemicals: increased
